Organism: Homo sapiens
Source: miEAA, miRWalk GO mature

microRNAs (12):
- hsa-miR-375-3p
- hsa-miR-186-5p
- hsa-miR-10b-5p
- hsa-miR-215-5p
- hsa-miR-30b-5p
- hsa-miR-10a-5p
- hsa-miR-335-5p
- hsa-miR-92a-3p
- hsa-miR-30c-5p
- hsa-let-7a-5p
- hsa-miR-192-5p
- hsa-miR-30d-5p

microRNA set: GO0060743 epithelial cell maturation involved in prostate gland development
